Organism: Mus musculus
Source: miEAA, miRTarBase mature

microRNAs (1):
- mmu-miR-7b-5p

microRNA set: Chga
